Organism: Macaca mulatta
Source: Gene Ontology annotations
Aspect: biological process
Evidence codes: IEA electronic annotation

Genes annotated directly (2):
- SLC38A4 (solute carrier family 38 member 4): involved in, IEA
- SLC38A5 (solute carrier family 38 member 5): involved in, IEA

Further genes annotated to more specific terms (3):
SLC1A4, SLC3A2, SLC7A8

GO term: L-alanine transmembrane transport
The directed movement of L-alanine across a membrane by means of some agent such as a transporter or a pore.
Identifier: GO:1904557
Parent terms: is a L-alanine transport; is a L-alpha-amino acid transmembrane transport
Child terms with annotated genes: L-alanine import across plasma membrane (4)
